Penis carcinoma
Homo sapiens, DisGeNET, all sources

UMLS: C0853105
Class: Neoplastic Process

Score below 0.1, mostly text-mined (49):
EGFR TP53 CDKN2A PIK3CA H3P10 AKT1 PIK3CB PIK3CD PIK3CG RASSF1 SMUG1 CD274 ANXA1 BIRC5 KLK3 AR CASP3 CASP8 RUNX3 CSN1S1 DNMT3B EGF FAT1 FHIT GPS1
HRAS KRAS MGMT MMP1 MRC1 PPARG PTHLH RPL6 RPS29 SLC8A1 SOX9 THBS1 TLR4 TYMS TNFSF10 RASSF2 WASHC4 CADM1 AGO2 TRIAP1 CEACAM19 MIR204 MIR223 LINC01191
